# Quinethazone Action Pathway

Organism: Rattus norvegicus
Source: SMPDB, Enrichment Map gene sets
Note: members projected from human orthologs

Genes (29):
Atp1a1, Atp1a2, Atp1a3, Atp1a4, Atp1b1, Atp1b2, Atp1b3, Clcnkb, Fxyd2, Nr3c2, Scnn1a, Scnn1b, Scnn1g, Slc12a1, Slc12a3, Slc12a6, Slc14a2, Slc1a1, Slc22a2, Slc22a6, Slc38a4, Slc3a1, Slc3a2, Slc6a20a, Slc7a5,
Slc7a6, Slc7a7, Slc7a8, Slc7a9

Identifier: SMP0000091
